# ZFX (zinc finger protein X-linked)

Organism: Homo sapiens
Source: ChEA3 tissue library, breast
Content: genes co-expressed with the factor in samples of this tissue

Co-expressed genes (300):
ZNF460, HAPSTR1, PHF3, USP9X, VCPIP1, INO80D, CEP350, SETX, KDM6A, FNIP1, SP3, RLIM, RANBP2, ZNF451, DYRK1A, MKLN1, ERCC6L2, KLHL11, MAP3K2, ZNF644, WDFY3, DOCK1, MGA, ALMS1, ZBED6,
DMXL1, VPS13C, LATS1, EPS15, ZNF407, MIB1, ZNF510, UBR3, ZMYM4, XRN1, RO60, CREB1, BIRC6, TASOR, SCAF8, RICTOR, PIKFYVE, ZNF484, USP34, BCLAF1, ZBTB1, ZNF260, ATR, ASH1L, ZC3H11A,
BLTP1, LTN1, CLOCK, AQR, PRR14L, RNF169, CPLANE1, TRIP12, ATG2B, PIK3C2A, ZNF24, TULP4, ZBTB41, PCM1, TNKS, HERC1, ZNF148, CCNT2, SMCHD1, CEP192, DENND4C, HELZ, RALGAPA1, ZNF189, ARID2,
LPGAT1, ZBTB24, TAOK1, APC, DICER1, USF3, ATAD2B, TCF12, PTPN4, ZNF507, SENP6, NHLRC2, BLTP3B, RIF1, LNPEP, ATF7IP, WAPL, MAP3K1, HECTD1, PTAR1, NF1, POMK, ATF2, TENT2, UBN2,
STAM2, VPS13D, ELK4, AFF4, DDX17, RBM12B, FHIP2A, ICE1, MIER3, DDX3X, LRBA, MED23, HIVEP1, USP25, STAG1, PGGT1B, MCM9, MTRNR2L8, LRP6, SP1, ZNF518A, UTRN, ZNF33A, FNDC3A, ZNF254,
ZBTB37, ERBIN, ECPAS, DNAJB14, FRYL, PDS5A, HIPK3, APPL1, NIN, GABPA, USP24, SF3B1, TMF1, AKAP11, NRIP1, LIN7C, CBX5, KIAA0232, DOP1A, LNPK, MARCHF7, KDM3B, MATR3, RAPGEF2, PHC3,
UBR1, CTD-2339M3.1, QKI, RGPD8, RELCH, HEATR5B, CPEB4, SPG11, RP11-95J11.1, KLHL24, PTBP3, TRAPPC8, ZFYVE16, YTHDF3, RLF, NIPBL, PBRM1, CTDSPL2, ETNK1, BMPR2, CHD1, PANK3, TBL1XR1, XPO4, ZNF322,
PSMD10P1, ZZZ3, KDM4C, OSBPL8, TRPS1, USP37, RP11-506H20.2, TRAPPC11, EPC2, SMAD5, DNAJC13, NSD1, FEM1B, UBR2, ZYG11B, DDX6, MRTFB, SMG1, LYST, PLCG2, RAPGEF6, ANKRD17, YTHDC2, WDR7, KLHL15,
GIGYF2, ZNF654, SNRK, MAP4K3, PHACTR2, ERBB4, ZNF91, FBXO38, ZMYM2, UHMK1, VCAN, H4C5, BACH1, TUT7, NCOA2, AC092881.1, EXOC8, SPAST, RP11-598P20.3, H2AC16, MTRNR2L6, TET2, SLF2, PJA2, KIDINS220,
RC3H1, ARHGAP5, MORC3, JMJD1C, SMG1P1, ZBTB10, NFAT5, ACAP2, TOGARAM1, PPP4R2, NUP50, CCNT1, GDAP2, UBXN2B, SMARCAD1, TJP1, WRN, SBNO1, ZNF106, USP15, ARL5A, ARK2N, RP11-17E4.1, H1-3, CHD8,
FUBP1, SCAF11, JAK2, TTC21B, VPS13B, STX17, REST, ZNF776, VMA21, ZNF286A, ASXL2, CDK13, TAF1, UBE3A, ZNF92, HNRNPU, EFCAB14, BICRAL, RIC1, NRSN1, GAPVD1, ATP11B, ZNF800, BMP2K, MSL2,
SETD2, FEM1C, VPS13A, TP53BP1, ETAA1, DMXL2, MEF2A, MBNL2, ZNF587B, DIAPH2, CHD9, AFTPH, SNX13, RBM27, CLASP2, AKAP13, RC3H2, KLHL9, PPP6R3, DPP8, ZNF398, MYSM1, ARFGEF2, ZBTB44, PTBP2
